# cellular stress response to acid chemical

Organism: Sus scrofa
Source: Gene Ontology annotations
Aspect: biological process
Evidence codes: IEA electronic annotation

Any process that results in a change in state or activity of a cell (in terms of movement, secretion, enzyme production, gene expression, etc.) as a result of a disturbance in cellular homeostasis caused by the chemical structure of the anion portion of a dissociated acid (rather than the acid acting as a proton donor). The acid chemical may be in gaseous, liquid or solid form.

Genes annotated directly (1):
- VEGFA (vascular endothelial growth factor A): involved in, IEA

Identifier: GO:0097533
Parent terms: is a stress response to acid chemical; part of cellular response to stress; part of cellular response to acid chemical
